Pathway: urate biosynthesis/inosine 5,-phosphate degradation
Species: Homo sapiens
Database: HumanCyc, ConsensusPathDB

Genes (6):
IMPDH2, XDH, PNP, NT5C2, NT5E, IMPDH1
